GAUAUGU
Homo sapiens, miEAA, miRBase Seed family mature

microRNAs (2):
hsa-miR-190a-5p, hsa-miR-190b-5p
